opioid abuse
Mus musculus, Rat Genome Database disease ontology annotations

A substance abuse that involves the recurring use of opioid drugs despite negative consequences.

Identifier: DOID:11206
Synonyms: opioid use disorder; OUD
Parent terms: is a substance abuse
Evidence codes: IDA direct assay; IEP expression pattern; ISO sequence orthology

Genes annotated directly (28):
- Ankk1 (ankyrin repeat and kinase domain containing 1): susceptibility, ISO PMID:26138154
- Avp (arginine vasopressin): susceptibility, ISO PMID:24766650
- Creb1 (cAMP responsive element binding protein 1): ISO PMID:30632799 | treatment, IDA PMID:31081159
- Crhbp (corticotropin releasing hormone binding protein): susceptibility, ISO PMID:24766650
- Dlg4 (discs large MAGUK scaffold protein 4): treatment, IEP PMID:31081159
- Drd4 (dopamine receptor D4): ISO PMID:11054768
- Fosb (Fos B proto-oncogene, AP-1 transcription factor subunit): ISO PMID:30632799
- Galr1 (galanin receptor 1): susceptibility, ISO PMID:24766650
- Grin1 (glutamate receptor, ionotropic, NMDA1 (zeta 1)): ISO PMID:29766293
- Grin2a (glutamate receptor, ionotropic, NMDA2A (epsilon 1)): ISO PMID:29766293
- Grin2b (glutamate receptor, ionotropic, NMDA2B (epsilon 2)): ISO PMID:29766293
- Htr2a (5-hydroxytryptamine (serotonin) receptor 2A): IEP PMID:30059705
- Ncam1 (neural cell adhesion molecule 1): ISO PMID:24399412
- Npy2r (neuropeptide Y receptor Y2): ISO PMID:37572954
- Nr3c1 (nuclear receptor subfamily 3, group C, member 1): treatment, ISO PMID:9636221
- Nr3c2 (nuclear receptor subfamily 3, group C, member 2): susceptibility, ISO PMID:24766650
- Oprd1 (opioid receptor, delta 1): IEP PMID:30059705 | susceptibility, ISO PMID:37660978 | treatment, ISO PMID:24126707; ISO PMID:37146669
- Oprk1 (opioid receptor, kappa 1): ISO PMID:31710992 | severity, ISO PMID:37146669
- Oprl1 (opioid receptor-like 1): IEP PMID:30059705
- Oprm1 (opioid receptor, mu 1): susceptibility, ISO PMID:37660978 | treatment, ISO PMID:37146669
- Pdyn (prodynorphin): ISO PMID:24305833; ISO PMID:31710992
- Pnoc (prepronociceptin): ISO PMID:31932450
- Pomc (pro-opiomelanocortin-alpha): IEP PMID:30059705
- Rgs10 (regulator of G-protein signalling 10): ISO PMID:22056472
- Rgs2 (regulator of G-protein signaling 2): ISO PMID:19664213
- Rgs4 (regulator of G-protein signaling 4): ISO PMID:22056472
- Slc1a2 (solute carrier family 1 (glial high affinity glutamate transporter), member 2): treatment, ISO PMID:36470419
- Slc7a11 (solute carrier family 7 (cationic amino acid transporter, y+ system), member 11): treatment, ISO PMID:29604365; ISO PMID:36470419
